Organism: Homo sapiens
Source: Harmonizome dataset HPO Gene-Disease Associations
Set type: phenotype
Association: gene-phenotype associations by mapping disease genes to disease phenotypes
Measurement: association by data aggregation

Genes (226):
AARS2, ABCC8, ABCD4, ACAD9, ACADM, ACADS, ACAT1, ACAT2, ACSF3, ADAMTS13, AGK, AGXT, AIFM1, AIP, ALDOB, ARG1, ASL, ASS1, ATP5F1E, ATP6V0A4, ATP6V1B1, ATPAF2, AUH, BCKDHA, BCKDHB,
BCS1L, BOLA3, BSND, BTD, CA2, CA5A, CACNA1D, CLCNKA, CLCNKB, CLDN16, COA5, COQ2, COQ8A, COQ9, COX10, COX14, COX15, COX20, COX6B1, CPS1, CPT1A, CTNS, CUL3, CYC1, CYP17A1,
DBT, DECR1, DGUOK, DLAT, DLD, DNM1L, DPYS, EARS2, EHHADH, ELAC2, EPG5, ETFA, ETFB, ETFDH, ETHE1, FARS2, FASTKD2, FBP1, FBXL4, FH, FN1, FOXRED1, G6PC1, GALT, GCDH,
GCK, GFM1, GK, GLYCTK, GSS, GYS2, HADHA, HADHB, HCFC1, HLCS, HMGCL, HPD, HSD11B2, HSD17B10, IBA57, INS, INSR, INVS, ISCU, IVD, JAG1, KCNJ1, KCNJ10, KCNJ11, KCNJ5,
KLHL3, LCT, LDHA, LIAS, LMBRD1, LRPPRC, LYRM4, LYRM7, MCCC1, MCCC2, MCEE, MLYCD, MMAA, MMAB, MMACHC, MMADHC, MMUT, MPC1, MPV17, MRPL3, MRPL44, MRPS16, MRPS22, MTFMT, MTO1,
MTRFR, NDUFA1, NDUFA10, NDUFA11, NDUFA12, NDUFA2, NDUFA9, NDUFAF1, NDUFAF2, NDUFAF3, NDUFAF4, NDUFAF5, NDUFAF6, NDUFB3, NDUFB9, NDUFS1, NDUFS2, NDUFS3, NDUFS4, NDUFS6, NDUFS7, NDUFS8, NDUFV1, NDUFV2, NEUROG3,
NFU1, NOTCH2, NR3C1, NR3C2, NUBPL, OCRL, OGDH, OTC, OXCT1, PAH, PAX4, PC, PCCA, PCCB, PDHA1, PDHB, PDHX, PDP1, PDSS1, PDSS2, PET100, PHKG2, PNPO, POLG, POLG2,
PUS1, RARS2, RMND1, RRM2B, RYR1, SARS2, SCNN1A, SCNN1B, SCNN1G, SCO2, SDHA, SDHAF1, SERAC1, SFXN4, SLC12A1, SLC12A3, SLC25A19, SLC25A3, SLC25A4, SLC26A3, SLC2A2, SLC37A4, SLC4A1, SLC4A4, SLC5A1,
SLC7A7, SUCLA2, SUCLG1, SURF1, TACO1, TAFAZZIN, TARS2, TK2, TMEM70, TPK1, TRMU, TSFM, TUFM, TWNK, TYMP, UMPS, UQCC2, UQCRB, UQCRC2, UQCRQ, VIPAS39, VPS33B, VTI1A, WNK1, WNK4,
YARS2

Gene set: abnormality of acid-base homeostasis
An abnormality of the balance or maintenance of the balance of acids and bases in bodily fluids, resulting in an abnormal pH. (Human Phenotype Ontology, HP_0004360)
Link: http://compbio.charite.de/hpoweb/showterm?id=HP:0004360
